Organism: Homo sapiens
Source: Enrichr library PFOCR Pathways 2023
Set type: genes read from a pathway figure of a published paper
Resource: https://pfocr.wikipathways.org/

Genes (10):
ACE2 CCL12 CCL5 CXCL10 IL6 IL33 CRP CXCL8 CXCL9 CCL2

Gene set: PMC7406421 F2
Study: PMC7406421
